Organism: Homo sapiens
Source: Enrichr library Rummagene transcription factors
Set type: gene sets mined from supplementary tables of open-access papers
Resource: https://rummagene.com/

Genes (20):
- ATP2A2 (ATPase sarcoplasmic/endoplasmic reticulum Ca2+ transporting 2)
- CACNA1I (calcium voltage-gated channel subunit alpha1 I)
- CHRM4 (cholinergic receptor muscarinic 4)
- CHRNA3 (cholinergic receptor nicotinic alpha 3 subunit)
- CHRNB4 (cholinergic receptor nicotinic beta 4 subunit)
- CLCN3 (Cl-/H+ antiporter 3)
- CLU (clusterin)
- CNTN4 (contactin 4)
- EP300 (EP300 lysine acetyltransferase)
- F2 (coagulation factor II, thrombin)
- FGFR1 (fibroblast growth factor receptor 1)
- FURIN (furin, paired basic amino acid cleaving enzyme)
- HCN1 (hyperpolarization activated cyclic nucleotide gated potassium channel 1)
- MAPK3 (mitogen-activated protein kinase 3)
- MARK2 (microtubule affinity regulating kinase 2)
- MMP16 (matrix metallopeptidase 16)
- NEK1 (NIMA related kinase 1)
- NOS1 (nitric oxide synthase 1)
- OPRD1 (opioid receptor delta 1)
- POMC (proopiomelanocortin)

Gene list: PMC5622077-41598 2017 12325 MOESM2 ESM.xlsx-ST12-Supplementary Table 12 Mouse Models For Top Hub Genes With Behavioral Or Nervous System Phenotypes KLF6
Study: PMC5622077
